Organism: Saccharomyces cerevisiae S288C
Source: Gene Ontology annotations
Aspect: molecular function
Evidence codes: EXP inferred from experiment; IDA direct assay; IEA electronic annotation; RCA reviewed computational analysis

Genes annotated directly (4):
- ALD6: enables, EXP PMID:9473035; IEA; RCA (part of bifid shunt; occurs in cytosol; has input water; has input aldehyde; has input NADP(3-))
- ALD4: enables, EXP PMID:9473035; IEA; RCA (part of bifid shunt; occurs in cytosol; has input water; has input aldehyde; has input NADP(3-))
- ALD5: enables, EXP PMID:9473035; IEA; RCA (occurs in cytosol; has input water; has input aldehyde; has input NADP(3-); has output hydron)
- YDR541C (carbonyl reductase (NADPH-dependent)): enables, IDA PMID:25656103

Further genes annotated to more specific terms (1):
- UGA2 (succinate-semialdehyde dehydrogenase (NAD(P)(+)))

GO term: aldehyde dehydrogenase (NADP+) activity
Catalysis of the reaction: an aldehyde + NADP+ + H2O = an acid + NADPH + H+.
Identifier: GO:0033721
Parent terms: is a aldehyde dehydrogenase [NAD(P)+] activity
Child terms with annotated genes: succinate-semialdehyde dehydrogenase (NADP+) activity (1); acetaldehyde dehydrogenase (NADP+) activity (3)
